# LINC02534

Organism: Homo sapiens
Source: Enrichr library lncHUB lncRNA Co-Expression
Set type: genes whose expression correlates most with the named gene across public RNA-seq samples
Resource: https://amp.pharm.mssm.edu/lnchub/

Genes (100):
TNP2, KIF2B, CYLC2, C1orf185, BOD1L2, GTSF1L, SAXO1, NR1H3, CCDC42, CAPZA3, ZNRF4, TEX38, GK2, ADAM30, TPD52L3, SPEM2, FAM170A, CYLC1, EPPIN, UBQLN3, TEX51, HMGB4, DYDC1, PRR30, SPATA3,
SPATA19, TSSK1B, SHCBP1L, PPP3R2, SMCP, UBL4B, SPEM1, SPACA7, CMTM2, C10orf62, PRM1, EPPIN-WFDC6, IQCF3, C16orf78, RNF151, C20orf173, TEX44, SSMEM1, PDHA2, PGK2, FAM209B, SEPTIN12, P3R3URF, GARIN3, AICDA,
FAM24A, ACSBG2, CIMIP4, PRM3, MPND, OR6C65, CCDC54, CATSPERZ, SPPL2C, IQCF2, H1-7, CCT8L2, PAPOLB, ATOX1, ACTRT2, C10orf53, ACTL9, DNAJB8, LELP1, ODF1, ANKRD7, ACTL7B, SUN5, TMCO2, PRM2,
TKTL2, AKAP4, C10orf120, PRKACG, SCP2D1, KRTAP27-1, NKG7, TEX53, ZPBP, ACTL7A, TMCO5A, MRM3, C16orf82, LDHC, OR6C75, CCDC70, POM121L12, FSCB, FAM47B, CETN1, TSACC, IRGC, PHF7, SPATA16, BPIFA3
